Organism: Homo sapiens
Source: miEAA, NPInter mature

microRNAs (7):
- hsa-miR-1296-5p
- hsa-miR-149-3p
- hsa-miR-186-3p
- hsa-miR-513a-3p
- hsa-miR-513c-5p
- hsa-miR-764
- hsa-miR-877-3p

microRNA set: LRRFIP1
